abnormal endocrine pancreas development
Mus musculus, Mouse Genome Informatics, Mammalian Phenotype annotations of single-gene genotypes

anomaly in the formation of the smaller portion of the pancreas that secretes a number of hormones into the blood stream that are produced by the cells in the islets of Langerhans

Identifier: MP:0011932
Parent terms: is a abnormal pancreas development
Child terms with annotated genes: abnormal pancreatic beta cell differentiation (10); abnormal pancreatic alpha cell differentiation (4); abnormal pancreatic delta cell differentiation (1); abnormal PP cell differentiation (1); abnormal pancreatic epsilon cell differentiation (1)

Genes whose perturbation gives this phenotype (9):
- Onecut1 (one cut domain, family member 1): Onecut1<tm1Flem>/Onecut1<tm1Flem> PMID:17400205
- Zfp800 (zinc finger protein 800): Zfp800<em1Mgn>/Zfp800<em1Mgn> PMID:33653874
- Sec23b (SEC23 homolog B, COPII coat complex component): Sec23b<Gt(AD0407)Wtsi>/Sec23b<Gt(AD0407)Wtsi> PMID:22745161
- Syt13 (synaptotagmin XIII): Syt13<tm1d(EUCOMM)Hmgu>/Syt13<tm1d(EUCOMM)Hmgu> PMID:35927244
- Mafb (MAF bZIP transcription factor B): Mafb<m1Gsb>/Mafb<m1Gsb> PMID:18199433
- Pax6 (paired box 6): Pax6<Sey-Neu>/Pax6<Sey-Neu> PMID:18199433
- Gt(ROSA)26Sor (gene trap ROSA 26, Philippe Soriano): Gt(ROSA)26Sor<tm1.1(Mir26a-1)Coh>/? PMID:24114270
- Insm1 (insulinoma-associated 1): Insm1<tm1Cbm>/Insm1<tm1Cbm> PMID:16951258; Insm1<tm1.1(GFP/cre)Mgn>/Insm1<tm1.1(GFP/cre)Mgn> PMID:25053427
- Betalinc1: Betalinc1<tm1Suss>/Betalinc1<tm1Suss> PMID:26944677

Further genes annotated to more specific terms (11):
- Aldh1b1 (aldehyde dehydrogenase 1 family, member B1)
- Cacna1d (calcium channel, voltage-dependent, L type, alpha 1D subunit)
- Gcgr (glucagon receptor)
- Gdf11 (growth differentiation factor 11)
- Ildr2 (immunoglobulin-like domain containing receptor 2)
- Manf (mesencephalic astrocyte-derived neurotrophic factor)
- Nkx2-2 (NK2 homeobox 2)
- Pcsk2 (proprotein convertase subtilisin/kexin type 2)
- Pdx1 (pancreatic and duodenal homeobox 1)
- Sel1l (sel-1 suppressor of lin-12-like (C. elegans))
- Tle3 (transducin-like enhancer of split 3)
